# Endothelial cells, Limb

Organism: Ambystoma mexicanum
Source: singleCellBase
Tissue: Limb

Markers, PMID 30262634 (1):
- MMRN1 (multimerin 1)

Papers: Single-cell analysis uncovers convergence of cell identities during axolotl limb regeneration
